Organism: Homo sapiens
Source: Harmonizome dataset Tabula Sapiens Gene-Cell Associations
Set type: cell type
Association: gene-cell type associations by differential expression of gene across cell types
Measurement: gene expression by RNA-seq

Genes (100):
- SPIB (Spi-B transcription factor)
- CD79B (CD79b molecule)
- LTB (lymphotoxin beta)
- FCRL3 (Fc receptor like 3)
- SIGLEC6 (sialic acid binding Ig like lectin 6)
- CD72 (CD72 molecule)
- CPNE5 (copine 5)
- SNX22 (sorting nexin 22)
- CD79A (CD79a molecule)
- CD37 (CD37 molecule)
- CYB561A3 (cytochrome b561 family member A3)
- BANK1 (B cell scaffold protein with ankyrin repeats 1)
- HLA-DOB (major histocompatibility complex, class II, DO beta)
- AIM2 (absent in melanoma 2)
- ZNF860 (zinc finger protein 860)
- HVCN1 (hydrogen voltage gated channel 1)
- POU2F2 (POU class 2 homeobox 2)
- RALGPS2 (Ral GEF with PH domain and SH3 binding motif 2)
- HLA-DQA2 (major histocompatibility complex, class II, DQ alpha 2)
- TLR10 (toll like receptor 10)
- CD22 (CD22 molecule)
- LIMD2 (LIM domain containing 2)
- DUS2 (dihydrouridine synthase 2)
- CD52 (CD52 molecule)
- CIITA (class II major histocompatibility complex transactivator)
- BCL11A (BCL11 transcription factor A)
- TFEB (transcription factor EB)
- PAX5 (paired box 5)
- HLA-DPA1 (major histocompatibility complex, class II, DP alpha 1)
- FCMR (Fc mu receptor)
- ORAI2 (ORAI calcium release-activated calcium modulator 2)
- GRAP (GRB2 related adaptor protein)
- CD74 (CD74 molecule)
- CD19 (CD19 molecule)
- ITGB7 (integrin subunit beta 7)
- GNG7 (G protein subunit gamma 7)
- ZBTB32 (zinc finger and BTB domain containing 32)
- SLC2A6 (solute carrier family 2 member 6)
- TMEM156 (transmembrane protein 156)
- BLK (BLK proto-oncogene, Src family tyrosine kinase)
- TNFRSF13C (TNF receptor superfamily member 13C)
- STAG3 (STAG3 cohesin complex component)
- HLA-DRA (major histocompatibility complex, class II, DR alpha)
- VPREB3 (V-set pre-B cell surrogate light chain 3)
- BCAS4 (breast carcinoma amplified sequence 4)
- HLA-DMB (major histocompatibility complex, class II, DM beta)
- TBC1D10C (TBC1 domain family member 10C)
- PTPN6 (protein tyrosine phosphatase non-receptor type 6)
- HSH2D (hematopoietic SH2 domain containing)
- PRKCB (protein kinase C beta)
- GAPT (GRB2 binding adaptor protein, transmembrane)
- NCR3 (natural cytotoxicity triggering receptor 3)
- RCSD1 (RCSD domain containing 1)
- TTN (titin)
- HHEX (hematopoietically expressed homeobox)
- EML6 (EMAP like 6)
- PRPS2 (phosphoribosyl pyrophosphate synthetase 2)
- OSBPL10 (oxysterol binding protein like 10)
- HLA-DMA (major histocompatibility complex, class II, DM alpha)
- ENO3 (enolase 3)
- FCRL5 (Fc receptor like 5)
- PLCG2 (phospholipase C gamma 2)
- UCP2 (uncoupling protein 2)
- E2F5 (E2F transcription factor 5)
- TPM1 (tropomyosin 1)
- FCRLA (Fc receptor like A)
- PEBP4 (phosphatidylethanolamine binding protein 4)
- STX7 (syntaxin 7)
- BTK (Bruton tyrosine kinase)
- ABCA3 (ATP binding cassette subfamily A member 3)
- MMP11 (matrix metallopeptidase 11)
- WDFY4 (WDFY family member 4)
- FCGR2B (Fc gamma receptor IIb)
- AFF3 (ALF transcription elongation factor 3)
- NREP (neuronal regeneration related protein)
- NRL (neural retina leucine zipper)
- SP110 (SP110 nuclear body protein)
- FITM1 (fat storage inducing transmembrane protein 1)
- ACP5 (acid phosphatase 5, tartrate resistant)
- PKIA (cAMP-dependent protein kinase inhibitor alpha)
- SP140 (SP140 nuclear body protein)
- SH2B2 (SH2B adaptor protein 2)
- KHK (ketohexokinase)
- AGMAT (agmatinase (putative))
- NCF1 (neutrophil cytosolic factor 1)
- AMY2B (amylase alpha 2B)
- EEF1A2 (eukaryotic translation elongation factor 1 alpha 2)
- PYGM (glycogen phosphorylase, muscle associated)
- KLK1 (kallikrein 1)
- ASB2 (ankyrin repeat and SOCS box containing 2)
- BTLA (B and T lymphocyte associated)
- CSTB (cystatin B)
- RAB11FIP3 (RAB11 family interacting protein 3)
- PLD4 (phospholipase D family member 4)
- ARHGAP24 (Rho GTPase activating protein 24)
- GHRL (ghrelin and obestatin prepropeptide)
- GATM (glycine amidinotransferase)
- MACROD2 (mono-ADP ribosylhydrolase 2)
- TMEM38A (transmembrane protein 38A)
- LPCAT1 (lysophosphatidylcholine acyltransferase 1)

Gene list: Blood-memory b cell
memory b cell from blood associated with CL_0000787 (Tabula Sapiens)
